Gene set: Parenchyma (part 2 of 2)
Species: Homo sapiens
Database: Enrichr library Jensen TISSUES
Set type: genes or proteins expressed in a tissue or cell type
Resource: http://tissues.jensenlab.org/

Genes, continued:
NSRP1, USO1, UPK3B, DERL2, TMEM25, BRD9, ACTR1B, PPP1R15A, LEMD2, PIKFYVE, STK4, ARHGAP45, UTP11, MLEC, EAPP, MRAS, XRCC6, PALM2AKAP2, RCHY1, MAGEH1, NIBAN2, SF3B1, SSBP2, GTF2H5, EFCAB13,
CAND1, AHR, TMEM45A, IGSF9, CITED2, NAB2, CHD1L, MGAT1, LIMA1, CAV1, EIF6, ARL13A, TFPI2, PFKM, MBNL2, CRYAB, NCOA1, ATP1B3, CD200, CLEC4F, DTX4, RAF1, LARP7, STARD7, PPP2CB,
RBPMS, MKI67, FAM53B, ITM2B, RPGR, REEP3, PRPF19, CAPZA2, TATDN2, COL5A2, SKIC8, PKD2L2, C16orf78, CNOT9, ALG5, PRSS48, PHYHIP, MRPL28, HNRNPL, TANK, SART1, ATF5, NDUFC2, VPS35L, ARF5,
PEPD, CALCOCO2, CASP3, DYNLT2, MFSD2A, SBF2, B4GALT5, HMOX2, SNX17, POM121, PYGO1, FHL2, RCN3, NT5C, TXNDC11, BGN, PIAS1, GPN1, KIF2C, KIRREL2, PLSCR4, DNASE1, OXCT1, NEU1, KLHL9,
TRIP6, TATDN1, GNAQ, CCDC148, YTHDF1, PDCD4, VMP1, TGFB1I1, RTCB, GRIK1, IRF3, TCEAL4, MEST, TXNRD2, ZCRB1, CLDN5, RERE, PCF11, SLC25A3, KCMF1, ESF1, SNRPA, SLC35E2B, ZFP36L2, ARHGEF2,
MTDH, LONP2, TAB2, BIRC6, RO60, EMP1, HSPA4, C1R, UNC80, COPZ1, SDHB, RNF135, LAMA1, XAGE2, SP100, CFAP58, LILRA4, VPS13A, BLOC1S6, SLC6A17, SLC35A2, SELENOF, JOSD1, TMEM214, CBX6,
ETV2, PARP4, GLS, COL24A1, TAF1D, SEC61B, RPS18, CBX5, WWC2, CCDC198, PTK2, PHF20, RETREG2, SNAPIN, NRDC, ARV1, DDHD1, DENND2B, PAK4, PRR14, SP8, MELK, TFPT, APOBEC3B, CLTA,
MCUB, DUT, MSMO1, TIAL1, BLZF1, HNRNPF, RAB11A, NUCB2, KANSL1L, NFYA, DAP, PPME1, LSM3, RRN3, BICRA, IL32, DHRS4, SEC11C, RRP1, PRPF6, MRPS18A, FBXO41, EGR4, PDCL3, UBL5,
MAD2L1, B4GALT4, DNAJC1, PDXDC1, RRAD, METAP2, KRT10, MMP24, COL18A1, SRPX, CCDC157, ITGAV, SH3RF2, CPNE1, RPL36AL, CREB3L3, IGFBP4, MAEA, METTL9, DLST, SFRP5, DDX3X, ADAMTSL4, LMAN1L, RPL6,
AKAP8, SOX9, CFAP20, CHPT1, RFTN2, MYO1B, MVP, FAM171A1, IGFBP5, CYRIB, ZNF257, BCL7B, LRRC37A, TEK, ZDBF2, TMEM203, ATG2A, GTF2E2, AK1, FNTA, ABHD17A, DMGDH, BCAT1, TMEM9B, PNKD,
CYGB, HTATIP2, MAP2K1, TRMT1L, TIMP2, ASB8, FAM162B, HSD17B12, ASAP2, ARHGEF4, DHX32, NMB, NDUFA13, FOXP1, CDK5RAP3, SPIN1, VOPP1, F8A2, PFKFB3, CRACDL, EIF4H, ZNF595, FUT8, TEX261, APRT,
RPP30, ACTR10, ACP1, RPL18A, RAP1B, TRAPPC14, IGF2BP2, LASP1, NCOR2, NUF2, CUL5, BECN1, LRP10, PTGR1, ZNF641, MUTYH, APOD, FAM3C, SLC38A2, RPS27A, FRG1, COXFA4, UQCRC1, METTL3, CXCL8,
MCAM, DRG2, TMEM44, SP3, ELOVL4, WDR6, PPARGC1A, PNMA2, FUS, SULT4A1, ACAA1, ELOB, SEC63, FAM222B, HTATSF1, TPBG, EIF1AX, AKIRIN2, HBG2, MYDGF, PLOD1, FBXL5, TMEM176A, VBP1, MMP25,
LIME1, TPRN, NLRX1, LAP3, BLTP2, PPP1R14A, PXDC1, ADAR, PTS, CSGALNACT2, ADCY3, BBC3, C11orf68, USP9X, TFF1, CETN2, CDHR3, CSTPP1, PRKG2, CRY1, PARP1, SREK1IP1, CARMIL2, SLC7A5, PAK2,
RBMX2, KCNF1, FNBP1, LAT2, MEIS2, SLC25A36, SELENOW, PCBP2, IL18BP, GNA12, GRTP1, NUCLEOLIN, ACTA2, SUDS3, DPP7, RABGAP1, TSPAN5, PRAF2, ANKRD36C, PLD2, MUC13, ABCB9, PRKAR2A, CSN2, MOB1A,
DPP9, PRDM9, ABHD18, HAX1, SNRPF, AP3S1, SNTA1, PSMC1, ENSA, PTRH2, TSPY2, KLHDC2, A6NFM0, PRKG1, MAP1LC3B, IFT52, SEMA4B, ZNF511, ESCO2, NDUFA10, TNS1, ABCE1, PRMT1, MMADHC, STX17,
CCNC, NDE1, SRP19, MYOF, NT5C3B, CTBP1, SCGB1C1, LTBP2, MCL1, ZNF672, PAM16, CANX, POSTN, LSM6, CUX1, YEATS4, PIM2, MRPL33, SMIM14, ACY1, MAPRE2, EMC7, PKIG, SINHCAF, ITPA,
CCT2, ANAPC7, TBCA, RPL35A, TRIAP1, ZMPSTE24, DALRD3, BTBD1, RPL8, ITGB1BP1, AATF, SLBP, PIP5K1A, RNF115, PICALM, ALDH2, SLC10A1, FGD1, AXL, WIPF1, RHOB, EIF5, DOCK3, SPATA9, CNOT1,
RAD23B, YKT6, PER3, MBOAT7, STEAP4, AMD1, PQBP1, PNPLA6, MICAL2, RPL38, POLR2L, SERPING1, AP1B1, NFKBIA, CEP19, MMD, COX14, PGM2, RAB14, CACNA2D2, ADGRF5, MPIG6B, DNAJB12, INPP5F, COX6B1,
MICU1, EZR, RCAN1, NUP210L, RRM2, ST20, FBLN2, TRO, OS9, C11orf58, RAB5A, FAM50A, ECPAS, SUPT5H, F2RL1, NF2, VCY1B, TCIM, NDFIP1, QNG1, SLF1, HIGD1A, FAM89B, TM9SF4, SPMIP4,
CNOT8, SKAP2, ZFPL1, MMP14, NXF1, SCN9A, MTHFS, SGCE, CCDC80, UBQLN1, SLC7A1, CRK, GABARAPL2, CHMP4A, TACC3, PRDM11, CENPB, CTNS, C11ORF48, HMGCS1, MARS1, SQOR, C15orf61, MPP3, OSMR,
TLN1, NNMT, RSL1D1, NDUFS3, PCMT1, CBX3, AGR3, C7, PARL, USP36, PFDN2, S100A11, PSMC4, TPT1, IL6ST, EIF5B, SAR1B, CNOT7, NIPAL1, RAD9A, GORASP2, TMSB4Y, ITIH5, MAN2B2, ATP5IF1,
FBL, DCN, TXNDC15, UTP14A, NUDT15, TOMM70, SLC35A4, PTPN6, SLC17A8, SLC44A1, EIF3D, SLC15A4, AK4, YARS1, MAT2A, CEP128, FOXO4, HNRNPA2B1, TMEM196, ZBTB44, KMT2E, PTPN18, FSTL1, DCAKD, CDRT4,
KIF3B, PRPF38A, NOTCH3, FURIN, JCAD, IDH1, FAM111A, ARL6IP5, DDX6, CD2, WDR45B, SRSF1, ZNF680, CXADR, COX5B, ZMYND8, SLCO6A1, ZNF426, FRMD8, XPNPEP3, AK2, SEC13, C19orf53, ITPR1, ARHGEF10L,
ATP1A1-AS1, RBM17, DRC4, ITPRID2, UBE2I, PSIP1, COL6A2, LAS1L, CIC, FERMT2, PNPT1, LARP1B, GINS2, RPL21, DNAJC8, CALML4, ARMCX6, CDC14B, ZNF7, RER1, TAP1, DAXX, NCOA7, STAG1, COX17,
NNAT, ACSL5, EIF2AK3, NUCB1, C12orf57, IFI16, BTBD2, GATA4, LZIC, G3BP2, NSMCE4A, PPA1, SART3, IFNGR1, CHMP2B, ERH, HBS1L, ZNHIT3, PTGES3, RNMT, SOCS3, UFM1, TTC14, ZNF670, ELAVL1,
ACTN1, USP32, DCBLD1, NDUFC1, EIF3G, NT5DC2, IER2, TEX35, SCAND3, LRRC2, WDR45, TM2D3, ENGASE, IGBP1, PRMT5, AAR2, TLE5, PLEKHO1, TCP1, GTPBP4, HRAS, WDFY1, H2AX, DHRS3, ZNF80,
RPLP0, SPDYA, CERS6, IQCC, HSBP1, SEMG2, GAB4, RHOC, ARMCX3, MED23, GDF11, SNX19, TCF25, GSS, KCNH3, ACOT8, PCOLCE, BTBD7, PYGB, GP1BB, ATAT1, COX7A2, CLTRN, COMMD4, RSPH4A,
CTNNB1, RXRB, GNG11, SERP1, VPS39, LIF, RGS5, GTF2I, MKRN1, ATOSA, B3GNT1, DNM1, TRIM49, RMDN3, CTDNEP1, NDUFA2, PGBD2, AKAP17A, DNTTIP2, CD68, PAICS, PF4V1, ATP2A2, ELAVL3, ANAPC15,
ANAPC5, NOL4L, UCHL1, DEK, POLR2K, CHMP7, APPBP2, OGT, EXOC6B, LIPI, RNF122, CAGE1, PLPPR2, TUBA4A, SCRN1, EMC2, LMOD3, ZMYM3, XPO1, CCNDBP1, RHNO1, DOK1, EPS8, ATP6V1A, DUSP1,
TNFAIP6, BRD8, TTN, NCLN, C1GALT1C1, BCL3, SRFBP1, SELENOK, IARS1, USP6NL, TET2, BNIP3L, ZMAT2, TAMALIN, BBS2, ATP6V1B2, INPP5E, CHMP1A, AIRIM, PTTG1IP, NDUFAF3, DHRS1, EHD2, RHOA, UNC5B,
RAB2A, TERF2IP, GOLPH3, NXPE1, PPRC1, CLU, HSPB1, KDELR2, SETDB1, MRPS18B, MAP1LC3B2, ZIM3, BAP1, ADSL, GFOD1, KCNS1, RPLP1, XRCC4, TXN2, SUGP2, ZFYVE16, RPS10, ATP5PO, CEP170, WASHC2A,
PCLAF, SON, CD55, COPB1, FKBP1A, PAQR4, RPL7, CDC50A, EXOSC3, GPS1, TFE3, RAP2C, KLC1, RACGAP1, ANKRD35, MED7, FANCL, IDI2, RBFOX2, BNC2, MTX1, DUSP26, AGPAT3, CTAG2, GALNT1,
DDAH1, TMEM59, SCFD1, NECTIN2, COQ5, APMAP, LAMB4, ALDH7A1, ATP5PB, TLCD3B, NUBPL, LIMS2, SPATA31G1, CRIM1, B4GALT7, DCDC2, GPBP1, PLEKHB2, ARTN, PUM2, ARL1, PFKL, MON1A, TP53BP2, NUCKS1,
PLD3, GNG5, SLC25A24, CENPS-CORT, RAB9A, SHISA5, CST3, PAPSS1, RPL23, CDKN3, ATP6V1G1, CHPF, XKR8, TIGD4, MRPL18, TRAK1, ENAH, SLC4A1AP, NBR1, FEZ1, MRFAP1L1, ZSWIM5, FSCB, ADO, SAMD11,
RPS5, H2AZ2, BROX, HSPG2, ZNF83, ZNF205, BRMS1, H2AZ1, NRBP2, CDC123, IARS2, SNRPA1, CSRP1, TERT, HLCS, AGT, SCRT2, CARMIL3, PITPNA, NANS, PSMA6, PEX14, SLC25A14, BBLN, SMC5,
TLE2, MOB3B, TMEM147, RAMP1, EXOC3, SEMA3F, CCDC92, ATP6V1H, BSDC1, DLGAP1, RAN, MAN1A1, CYB5A, SLC71A2, NUTF2, SLC26A7, PPM1K, YME1L1, SERTAD1, FLI1, UFC1, TTYH2, TRAM1, TEX36, RAB2B,
SLC2A4RG, ITFG1, MRPS15, CTSC, PAPSS2, TMEM222, WARS1, VAMP8, AP1S3, SEC31A, NDEL1, GLRX2, DNAJB6, SPRYD3, VAMP4, NAT16, HNRNPDL, MNMIP1, GOLGA3, GSTZ1, TSPY4, RFX5, GDE1, SMARCD3, SCAMP2,
MIIP, COX7A2L, C1GALT1, TMEM115, AFAP1, VDAC2, CCNY, MPHOSPH10, TUFM, TCAF1, DLGAP5, MISP, SEPTIN9, LSAMP, NOSIP, HSF2, ZNF300, SLC50A1, RIPOR1, GANAB, RBM26, HNRNPC, RSPH6A, POGLUT2, LIPM,
RAB3A, DHFR2, RAB28, ZBTB22, TASOR, MT-ND6, MYL9, RPS19BP1, MAP3K11, FOXA3, HSPA14, RGS1, RAD21, ECH1, RAB1B, NDUFA9, SPCS2, XPNPEP1, PRELID1, DVL3, DDX49, SRP72, TERF1, TIMM22, VTI1A,
TERF2, TAOK1, CDH11, ZNF605, SHISA4, CASZ1, TNKS, ARL6IP1, GPX4, DENND10, TXNL4A, ZNF565, FXR2, CCDC28A, CES2, WDR83, PSMB3, ENY2, RIBC1, KCNK1, TSC22D1, AKR7A2, CACYBP, WBP2, PFDN5,
YWHAH, PFN1, NCOA3, CARHSP1, TXNL1, TRPV6, CHID1, CEP104, JMJD1C, CRTAC1, CBR1, RGS22, AMY2B, CFAP298, PRKACA, NAE1, BORCS6, USP48, PIPOX, PTBP3, NOL7, PA2G4, PRRT3, TBCE, TINF2,
GPX3, SEC61A1, NME4, ANKHD1, CD320, ACVR1B, RAD23A, CTSB, CHCHD3, NOTCH2, MAP1S, BIN1, NDUFB1, CYB561D1, KRT7, TRAPPC4, COPZ2, ZNF354C, UBL3, ABL1, MAP7D1, SPRY1, OGA, LSM1, BLOC1S1,
MIS18BP1, FPR1, FXYD3, FLG, ATP2B1, TECR, PINK1, CYB5R3, SREBF2, CLASRP, ADK, ARFIP2, DSN1, MGST2, GDPD2, SMPD4, LAMTOR3, MGST1, KRAS, COTL1, YEATS2, HMGB2, DYDC2, ADAM19, UROS,
ACTR3, ADD3, GALNT11, ZDHHC11, ARHGEF1, SMARCC2, TFDP2, C1D, SNAP29, BCKDK, C1orf35, RALGDS, PPP2R5C, YIPF6, AMY2A, LAMC2, IBSP, SOX4, GUCA2A, ID3, UAP1, ROGDI, CD52, RBM22, NDUFB8,
PSMD14, RHBDD3, EDEM3, GET3, EOGT, HSPA5, FKBP2, LTBR, ADRM1, EIF2B2, SMARCA5, PRDX2, NUDT3, PCP4, ZFAND2B, PEA15, RCOR1, GLUL, NPEPL1, GADD45GIP1, GNPTG, TOR3A, CAVIN3, PPFIBP1, ISCA1,
KLHL23, PYCR1, SLC44A3, RNH1, UGCG, TRIM5, LAMC1, UBE2T, DAG1, CUTA, SAP30BP, YWHAE, CROCC, USP47, TMPRSS15, ESD, FBXW9, ARL2BP, CALCOCO1, STX12, NAA20, RNF13, PCDHGC4, MED13L, OR52K1,
MYCBPAP, STOML2, LRP6, P3H4, PDE6C, HDHD5, VPS72, UQCRC2, DPH1, PIP, EEF1B2, VGF, ST8SIA6, GCN1, EIF2AK1, SRPK2, SLC25A4, PAF1, PRDX6, SPTLC3, PKLR, UXT, NES, KDM1B, APC2,
RASA1, GNAI2, MXRA8, MRPL50, TSEN15, CRIPTO, HHLA2, TRAPPC6A, UBQLN2, CD14, GLRX, UBE3A, EIF2AK4, NFYC, SMDT1, UBA2, SCN3B, EPHB4, AMMECR1, CLPTM1, YY1AP1, RCN2, CDY1B, XRCC5, CHORDC1,
AFG3L2, PRPF8, IL36RN, HCFC1R1, COPS8, GPR3, KHSRP, POMGNT1, ZNF32, ECE1, PARP10, ACAA2, FNDC3B, PLCXD1, TPI1, KRIT1, GRK6, GIGYF2, SLC25A20, NREP, AGL, DKC1, ECD, AKR1B1, GEMIN5,
MXI1, HOXC13, THOC5, RRBP1, KDM5C, ELMOD2, ATP5MC2, PCCB, RNF11, FSD1L, ILRUN, ARID5B, EFHD2, WNK2, ADCY5, PHB1, DNM1L, USE1, SNX13, MANF, RBPJ, PURA, TIGD7, THBD, MRPS35,
TMEM248, SMAGP, TMIE, ACAT1, TSPOAP1, ZBED10P, PCBP1, RBBP8NL, RNPS1, NOL3, METAP1, PRADC1, FEM1C, BRD4, CCNG1, UBE2B, TNS3, FAM153B, KRTAP4-2, SERINC5, ARHGAP21, ARFGEF3, C1QA, AKT1, IGF2BP3,
SNRPD2, IMPA1, MFAP5, PROS1, ATP6V1D, VPS16, COPS6, ILK, NDUFB7, GMFB, TRUB1, RIOK3, PRKAG1, MRPS34, MRPL14, AFTPH, C1QB, UBC, DESI2, DDX41, PPIP5K2, FUZ, ACTR2, ATP6V0C, RAB13,
REC114, HTRA1, MRPS23, GNG5B, IMMT, TRMT11, PKHD1L1, PCK2, LRRC61, C1orf87, COMP, FBXO8, MAP3K1, UGGT2, LITAF, TBKBP1, ZNF155, TIRAP, DHRS7, NAT9, APOL2, PLK2, TRIP12, TBC1D14, EDNRB,
STK26, TBL2, PIGK, PRPSAP1, NDUFV2, G6PD, BTNL3, UBE2E3, THAP11, CSTF3, RPL36A, ANP32E, LZTR1, PCDH11X, UBE2D1, CRTC3, GAS2, ADH4, SYNCRIP, MACROH2A1, RFPL1, MRPL13, ANKRD20A1, HDLBP, CETN3,
MN1, EXOC3L2, F2RL2, CD44, SF3B2, SPAG17, TRIM8, CHRNG, VEGFA, JUNB, ABCA8, GSTA4, MPG, CMTM7, DCAF7, UBA1, RAB27B, ST3GAL5, WSB2, CHMP4B, WDR82, SEC14L2, RFK, CAST, BCAN,
MTRFR, POLR2F, PRRX2, ARPC3, RCOR2, RGL1, RNF130, EFS, ITGB7, ATP9A, FOXJ1, CDC37, NDUFS4, NUP93, TRIR, MAIP1, ZC3H7A, PMP22, CREG1, XBP1, ZNF692, BCR, CIAPIN1, PPIL3, SCAF1,
SARS1, BLCAP, RPA1, FSTL5, LRRC17, C6orf120, MUC5B, CTRC, H1-8, TOLLIP, RALBP1, CSRNP1, SIGLEC5, SLC39A14, LTAP1, EDN1, PRPF3, CUL1, ZNF521, GFPT1, CAVIN1, ITGA1, CLCN3, TMEM70, NDUFA7,
RALB, VDAC3, PDHB, PSAT1, ZDHHC6, HMGCL, EIF3CL, OTUD6B, H2BC26, BNIP3, KLF14, CSTB, PPM1B, IQSEC2, PDGFRA, HYOU1, DAW1, C1orf198, PRC1, PHB2, NFU1, MMP2, ARHGDIB, CTSD, PLEKHM1,
IGFBP3, LDB3, HPCAL4, GART, LGALS1, YIPF2, MARCHF6, EVL, ZNF607, EHHADH, ZNF786, HDAC3, ARSG, TYW5, RAB4BP, CALM3, LEMD3, MRPL2, TIMP3, CCDC110, MAT2B, RAB11FIP5, DDX17, SENP6, NEDD1,
QKI, CLNS1A, ATRX, CRYZ, SPRY2, MTHFD1L, PRICKLE4, ZNF546, JPT2, FXN, TOP1, MDH2, CLCN7, KARS1, PHLDB2, GPX8, CHURC1-FNTB, CSPP1, EIF4E2, DDX53, NIFK, SEC11A, ORAI3, HNRNPCL1, SFT2D1,
PXN, STK40, ADRA2C, ZNF189, PSMB1, NDUFA1, CLN8, MDK, DYNLT1, DPM3, P2RY6, FASTKD1, PRPSAP2, FBXO34, LCLAT1, FLNA, AZGP1, CHCHD7, MTA1, DOCK1, AZI2, GATAD2B, CAPNS1, PMF1, PDCL,
NIN, CAV2, CAMTA1, USP7, PLAT, SPART, CLIP3, SNRNP27, ENC1, HSPA2, CTSF, CMTM3, ANAPC1, CADM1, RBBP7, CTNNBL1, NRGN, MORF4L1, UBB, NDUFB5, LRR1, HSPD1, TICAM1, DPYSL3, GOLT1B,
ZFP36L1, API5, KPNB1, OR10G7, LATS1, AIDA, SSB, TMEM14B, ENDOD1, STARD3NL, FDX1, UBR1, RPS14, MTM1, PPP4R1, MAP3K8, GIMAP7, GALNT10, CDK11A, TNK2, EEF1D, SNRNP70, MIF, SHARPIN, ADAMTS3,
LRRC59, TIMM10, PLS3, PAXBP1, SNX5, WASF1, HS6ST2, ANXA1, H1-0, SDC4, TMEM184B, HDAC6, SNRNP200, PAM, RHCE, LTBP3, MRPS25, AHCYL1, ROMO1, NDUFB9, SRRD, PHKB, TMEM97, ZFAND6, PNPO,
ADH5, MCFD2, SMN1, ITGB5, SPINK4, DDIT3, ARRDC1, PITX2, CD99L2, MAP10, SS18, EWSR1, STRAP, ZFP36, CD164, TNIP2, MGP, PCBP4, IFT57, NPC2, FARSA, PRDM4, ATXN10, SLCO4C1, ATG13,
WWTR1, ALKBH5, URM1, SUGT1, TES, UQCR11, TAPT1, IDH3B, RPS24, ADGRG1, PARVA, TUT1, SYCP3, CYP39A1, NGLY1, HSP90B1, TMED10, SERGEF, LRRC4C, FLRT2, NOS1AP, CHMP3, SUCO, CCDC85B, MNT,
CYSTM1, VTI1B, CPN2, FZD6, HLA-F, MBTPS1, LMNA, POLD1, TSPY10, LYSMD1, EXOSC8, RPL36, BEND5, RAC1, AARS1, ISCU, POMP, CARS1, ETV3, ACAP2, CATSPERZ, DMKN, RUFY3, TPM4, PPM1G,
TRIM51, LEPROT, MBNL1, SLC29A3, SAR1A, NSA2, CRBN, TBX21, OAS3, ANP32A, IFNAR2, CCDC18, RSPH1, NAAA, TRIM28, STAB2, WDR41, PFKP, SASH3, SLCO1A2, TM9SF1, SIRT3, CDK4, FAT1, HCLS1,
NOP53, TMEM47, ARHGEF17, MEOX2, HDAC2, CBX7, SLC11A2, KLF6, GTF3C4, ARPC5, CD83, C1QBP, LY96, CSNK1G2, MRPL48, PDIA5, SUPT6H, SRP54, AURKB, CREB3L1, SMARCAL1, RAB1A, GAK, FTSJ1, GABARAPL3,
ZNRF2, SLC12A7, PLK3, ELOA, RGS18, NPTN, KRT20, ZNF384, TMEM63B, TOMM20, MAPK8IP1, KM-PA-2, TIMM17A, SEC16A, MTHFR, RPS9, TRIT1, VPS37C, ISL2, PHF6, FAM120A, CHST2, ZNF146, IPO13, DDX50,
CEBPZ, GAREM2, LMTK1, RAB10, QDPR, PWP1, TMTC3, LSG1, CLTC, MTARC2, MRPL12, CCZ1B, STIL, ACOXL, AFF4, ROCK1, DCAF4L1, DYNC1I2, LIN54, IP6K1, DNAJA1, MITF, RAG1, UFD1, GEMIN2,
MRC2, CHIC2, CRY2, AHCY, PSMD8, CEP290, TMBIM6, TGIF1, WWP1, ATP6V1F, TIPE3, CNGB3, ATP10B, NAGLU, CIRSR, HUWE1, CHUK, LYRM1, WDR43, PIANP, MRPL57, GMPPB, CPT1A, ADORA2B, CENPBD1P,
BCAT2, HSPA8, ARHGAP33, ALG13, SLC39A11, TMEM109, LSM5, SCAMP3, GPAT4, PADI1, SDHAF3, PRCC, TMEM163, METTL14, NUTM2F, SRSF11, THOC2, LRRC37A2, GAS2L1, ITM2C, GFER, MBD4, WASF3, OFD1, ZNF302,
MIPOL1, LRRC8D, XPC, NME1-NME2, PPP4C, STN1, MIEN1, UBE2V2, PHACTR2, ZNF331, KIAA0319L, PPP2R5A, TMEM184C, GDPD1, NCSTN, TUBB6, ZNF254, SLC35D2, SLC3A2, CYC1, ABI3BP, TSPAN4, PER2, NUDT11, H2AC25,
IMP4, SPG21, TOMM22, NONO, POLL, SLC6A8, PIK3R1, ZNF687, CMPK1, AHSA1, EIF5A, SLC37A3, PGAP6, MTCH1, FOXH1, ABHD11, TMED3, EIF3I, GLS2, CHD3, UQCRFS1, MEF2D, MARVELD3, TFDP1, HAGH,
SH3BGRL3, VAPB, GNGT1, PRPF40A, DEUP1, PAQR6, TMEM68, MYO1F, RPL19, LPAR4, ZNF30, NRK, FADS2, FASTK, CCT7, P4HA1, WDR76, LCMT1, CAP1, CCNT2, FMN1, SEMA3G, MAP1A, DELE1, STX19,
AKR1A1, RGS6, KLK1, VPS52, MRPL45, CSE1L, ESPN, CMC4, FLOT2, HDAC7, GYPC, SPATA18, BABAM1, HIF1A, AKT3, UBE2O, COQ2, YJU2B, BRD3, KLF4, ARMCX1, HLA-DPB1, NEK7, HAPLN1, CCND3,
RNF7, HERPUD1, PDLIM2, THY1, PLCD3, LANCL1, QSOX1, CCDC120, PEX12, TSC22D4, PDCD5, CCDC71, SERPINH1, UTY, H2BW2, SLC25A6, NCKIPSD, SNUPN, EEF2, MISO1, USP11, DHX15, CUL4A, SUGCT, SPCS1,
PSMC5, MYG1, ADCY4, OXA1L, HMGN4, S100A10, CSK, SDHAF1, DIAPH1, PRRC2C, NDUFB4, GSN, SHOC2, CKAP2, GLRA3, SULT1E1, HYAL2, ADPGK, TMPO, CHEK1, ACYP2, NDRG1, MPHOSPH6, STAU1, SECISBP2,
SLC7A11, CRYGD, DFFA, ACSL3, THAP4, TRIP13, CEMIP, MKRN2, LRRC7, ITGAL, TACC1, NOL9, ID2, AZIN1, PRKRA, ZNF547, TAPBP, PELI1, NKTR, TSG101, GOSR1, ZDHHC8, IFNGR2, NXT1, CNKSR1,
CD109, IPO4, STK32B, UBE2S, LGALS8, ERGIC2, TCEAL3, PRPF31, H3-5, HSPB6, SH3BGRL, SPAG8, GTF2F2, SCAF11, MYH1, ARFRP1, ANKRD10, TOX4, DRC8, SBNO2, RPL27, RSAD1, TXNIP, RPL10A, MLF2,
UBA52, CSDE1, FYN, DNAAF5, COX8A, RABL3, GLMN, ACAT2, PRAM1, RAB4A, HNRNPD, BZW1, UBL4A, KPNA2, NAMPT, VIRMA, PLCB1, GOLGA7, AIG1, HK2, RBM42, MTR, AK7, EXT1, POLR2E,
TMUB1, DSCR4, DPY19L1, PGM1, DYNC1H1, CDK2AP1, EPB41L5, ELOVL1, MYRIP, PRNP, KIAA1143, SOX17, MAPK1IP1L, KIF1B, SHANK2, CDC42SE2, BMI1, PLAAT3, TAGLN, CCER1, RASAL3, CALD1, ELP3, AIP, ZCCHC24,
TFRC, MAN2A2, VCAN, ARFGAP1, HNRNPR, RAB8A, RAB23, ZNF428, CDKN1A, CAPZA1, POLG, RSU1, SLC9A7, LSP1, KYAT3, DTNBP1, GLO1, PSTK, REEP5, BRD7, MRPL39, COL6A3, ATG4D, PSMB6, MRPL15,
SELENOT, NCAPG2, MYO10, JUND, ADI1, TSPY8, NSF, ARHGAP29, HSPA9, PATJ, RPF2, B9D1, SEC16B, EMILIN2, NKIRAS2, FYCO1, H2AC21, SERPINE1, SH3YL1, USP5, TNPO3, MAGED2, ARNT, TMSB10, MYBL2,
ZMIZ2, KIF22, SERINC3, TIMM23B, TIGD6, MAPKAP1, METTL21A, PIK3IP1, HIPK2, RETREG3, RGS4, MAPKAPK3, BCKDHB, SIPA1L1, CAMK2N2, ZFR, GRN, GLT8D1, IQGAP3, USPL1, MEX3C, SAT1, WWP2, UBE2C, DPYSL2,
SAMD10, MR1, ACADS, TIMM13, DHX34, SMAP2, SACK1B, NDUFS8, BCL7C, ATP2B4, ZNF75A, PLEKHO2, PLCD1, DARS1, RPS3A, SYVN1, GIPC1, HSPA13, THAP7, PRSS23, NEDD8, FUNDC1, CLINT1, HIVEP2, COL4A1,
DDX42, SV2A, PDZRN3, SAFB, COL3A1, YWHAZ, PIGV, TGFB1, PPP1R3B, VAMP3, RND3, CAMK2G, BAZ1A, FAM138C, RBM5, PSME2, ALDH9A1, ARHGDIA, EPS15, THBS1, SEMA3C, DTD2, AP3B1, SEPTIN7, TRIM16,
SLIT2, RPS13, SLC39A4, MYT1, ADGRL2, TEAD3, NELFB, GARS1, TAF13, DYNC2LI1, TARS1, SMARCB1, APOBEC3G, MCTP1, ST14, NLGN1, FBXL12, PDXK, TMEM254, KLF7, S100A5, GRINA, PSMB2, NUSAP1, AADAT,
ANXA11, ASCL1, PPP4R3B, FLOT1, CFAP300, TCTN3, TNFRSF14, BTN3A3, POGZ, DNAH6, ABHD1, RAB27A, AARS2, GCOM1, TAF11, CMTM6, MED15, ROBO1, SERF1B, DYNLL1, RTN4, KIAA0232, MRPL42, DMP1, ARMH3,
TIAM1, LENG1, UNG, BUB1B, IL22RA2, RNF32, ARHGAP10, PHF24, CEBPE, PI4KA, NXPH3, UBTD1, DHX9, MGAT2, NAPRT, COX7B, RPL5, BTBD10, WDR55, DNAI3, DAZAP2, GLB1, HNRNPUL2, CSF1R, CENPU,
GRB7, ISY1, PRKCQ, ZNF12, RHOBTB3, ANKAR, COX6A1, RACK1, AP2A1, HSF4, PP2D1, SDF4, TRAM2, ANP32B, ARPP19, TMEM53, PITHD1, FMOD, ZSCAN22, MIDN, SPAG7, FMR1, CSNK2A1, SLC10A7, CKAP4,
CHRDL2, CFH, MAPK8IP2, TM2D2, VCP, GLRX5, APEH, PPP2R5B, IPO9, LONP1, RAB32, GGACT, NQO2, HSPB8, GYS1, ZRANB2, CHSY1, RAB31, PFDN4, SMAD3, BCOR, ABCF1, PRMT9, ATP5MG, SENP3,
HGS, ANAPC11, ITGAE, ERP44, RNF5, CCNB1, SHCBP1L, ZNF236, CHAC2, NASP, ARHGAP17, PITRM1, PHGDH, CNST, CTSL, MAPK6, RELN, ZNF823, TOMM34, SEC62, GOSR2, NDUFB11, PSMA5, CELF2, ARID1A,
PLSCR3, DSPP, MYF5, CDC20, PARK7, R3HDM4, S100A4, DPP4, DDB2, RASA4, PPP1R7, IRAK4, RPL18, CNPPD1, ABAT, HNRNPH3, SGK1, LIN28B, VGLL4, GTF2A2, CTNNAL1, BLTP3B, SNU13, DNAJB1, PPP1R10,
KIF14, IQCK, CENPH, CCT5, RCC1L, KDM3A, PCM1, ANK3, NFIC, FAH, PCID2, UXS1, PSRC1, DCTN2, SERHL2, APOL3, BCL11A, CALM2, NRIP2, NGRN, MPV17L2, DRAM2, BCS1L, SERPINI1, SNRPG,
EIF4G2, CCDC73, APOE, MYLK3, MSL3, POFUT1, AKR1E2, NSL1, C3, PPT2, MRPL23, RAC2, SERPINB6, ATIC, NOP56, TRMT61A, EIF2B1, ARVCF, CCAR1, XPOT, ZRANB1, WNK4, CNIH1, PRKCSH, TEX2,
GPN3, B4GALT1, RHOQ, IER3IP1, LIPA, BBS1, RHD, CD6, MKNK2, RLN2, PAPOLA, RECK, PCDH10, RSL24D1, LSM7, PDCD6IP, DCTN5, MFSD6, PDLIM4, B1B108, NCKAP1L, TWIST1, SLC26A10P, COX7A1, SC5D,
ALDOB, GINM1, NUP88, SLC15A1, ARHGAP35, DAP3, TAFA4, HNRNPK, CAPRIN1, UBAP1, CYFIP1, BRPF1, HEG1, PLPP7, TRAPPC2, POLR2A, TOP2A, RGS3, SPAG9, SCLT1, ATP5F1E, ATP8B4, RBM39, COG8, SCD,
PIGT, FAM156A, DHX40, VPS36, RSF1, UBE2V1, MBD3, SMURF2, EVPL, PPCS, ALKBH4, GRIPAP1, MRPS33, SLC28A1, NDUFB10, TNFRSF21, RELA, ATP6AP2, TIMMDC1, SNX7, USP14, DDAH2, NDUFS1, SRPK3, CAPN12,
H4C3, HS3ST2, PACS1, CBFB, MTCP1, PGAM4, NBL1, TUBB, H3-3A, COL27A1, FAS, DAPK3, MYO7B, RAD21L1, RBMS1, TTC3, PCDH12, NUS1, UBAP2L, STEAP3, LAMTOR5, RAD51AP1, SREK1, IFI30, CDC42EP1,
TBC1D5, CLK1, H3-3B, CFAP410, INVS, STAMBP, GUK1, MMS19, CCNH, TMEM117, KAT6A, TPM2, TJP1
